# biotin--[biotin carboxyl-carrier protein] ligase activity

Organism: Saccharomyces cerevisiae S288C
Source: Gene Ontology annotations
Aspect: molecular function
Evidence codes: IBA biological aspect of ancestor; IDA direct assay; IEA electronic annotation; IMP mutant phenotype

Catalysis of the reaction: ATP + biotin + L-lysyl-[protein] = AMP + diphosphate + H+ + N(6)-biotinyl-L-lysyl-[protein].

Genes annotated directly (1):
- BPL1 (biotin--): enables, IDA PMID:10551847; IMP PMID:6108218; IEA; IBA

Identifier: GO:0004077
Synonyms: biotin-protein ligase activity
Parent terms: is a ligase activity, forming carbon-nitrogen bonds; is a catalytic activity, acting on a protein
